# REACTOME_PROCESSING_OF_ANTIGEN_IN_GERMINAL_CENTER_B_CELLS

Organism: Homo sapiens
Source: MSigDB 2026.2.Hs, Reactome pathways

Processing of antigen in germinal center B cells

Members (95):
- CTSD (cathepsin D)
- TUBB1 (tubulin beta 1 class VI)
- CTSO (cathepsin O)
- KIFAP3 (kinesin associated protein 3)
- ACTR10 (actin related protein 10)
- SPTBN2 (spectrin beta, non-erythrocytic 2)
- HLA-DQB1 (major histocompatibility complex, class II, DQ beta 1)
- KIF22 (kinesin family member 22)
- KIF11 (kinesin family member 11)
- HLA-DRB1 (major histocompatibility complex, class II, DR beta 1)
- KIF23 (kinesin family member 23)
- IFI30 (IFI30 lysosomal thiol reductase)
- DCTN2 (dynactin subunit 2)
- CTSS (cathepsin S)
- ACTR1B (actin related protein 1B)
- CTSF (cathepsin F)
- TUBB4B (tubulin beta 4B class IVb)
- HLA-DMB (major histocompatibility complex, class II, DM beta)
- KLC4 (kinesin light chain 4)
- CTSA (cathepsin A)
- CENPE (centromere protein E)
- KIF5B (kinesin family member 5B)
- TUBB4A (tubulin beta 4A class IVa)
- KIF15 (kinesin family member 15)
- DCTN5 (dynactin subunit 5)
- TUBB6 (tubulin beta 6 class V)
- CTSE (cathepsin E)
- CAPZB (capping actin protein of muscle Z-line subunit beta)
- TUBA1A (tubulin alpha 1a)
- KIF5A (kinesin family member 5A)
- TUBA4B (tubulin alpha 4b)
- CTSB (cathepsin B)
- RACGAP1 (Rac GTPase activating protein 1)
- KIF3A (kinesin family member 3A)
- CTSV (cathepsin V)
- HLA-DOA (major histocompatibility complex, class II, DO alpha)
- TUBA3E (tubulin alpha 3e)
- DCTN4 (dynactin subunit 4)
- HLA-DRB3 (major histocompatibility complex, class II, DR beta 3)
- HLA-DPB1 (major histocompatibility complex, class II, DP beta 1)
- KIF4A (kinesin family member 4A)
- HLA-DMA (major histocompatibility complex, class II, DM alpha)
- KIF20A (kinesin family member 20A)
- KIF2C (kinesin family member 2C)
- HLA-DRB5 (major histocompatibility complex, class II, DR beta 5)
- CAPZA2 (capping actin protein of muscle Z-line subunit alpha 2)
- KLC3 (kinesin light chain 3)
- KLC1 (kinesin light chain 1)
- TUBA3D (tubulin alpha 3d)
- CTSK (cathepsin K)
- DYNC1I1 (dynein cytoplasmic 1 intermediate chain 1)
- HLA-DOB (major histocompatibility complex, class II, DO beta)
- TUBB3 (tubulin beta 3 class III)
- HLA-DQB2 (major histocompatibility complex, class II, DQ beta 2)
- CAPZA3 (capping actin protein of muscle Z-line subunit alpha 3)
- CTSH (cathepsin H)
- HLA-DPA1 (major histocompatibility complex, class II, DP alpha 1)
- TUBA4A (tubulin alpha 4a)
- TUBAL3 (tubulin alpha like 3)
- TUBB2B (tubulin beta 2B class IIb)
- DCTN6 (dynactin subunit 6)
- TUBB8B (tubulin beta 8B)
- HLA-DRA (major histocompatibility complex, class II, DR alpha)
- RAB7A (RAB7A, member RAS oncogene family)
- DYNLL1 (dynein light chain LC8-type 1)
- TUBA3C (tubulin alpha 3c)
- HLA-DQA1 (major histocompatibility complex, class II, DQ alpha 1)
- RILP (Rab interacting lysosomal protein)
- KIF18A (kinesin family member 18A)
- DYNLL2 (dynein light chain LC8-type 2)
- DYNC1LI1 (dynein cytoplasmic 1 light intermediate chain 1)
- KIF2B (kinesin family member 2B)
- HLA-DRB4 (major histocompatibility complex, class II, DR beta 4)
- TUBB8 (tubulin beta 8 class VIII)
- KLC2 (kinesin light chain 2)
- KIF4B (kinesin family member 4B)
- DCTN1 (dynactin subunit 1)
- DYNC1H1 (dynein cytoplasmic 1 heavy chain 1)
- OSBPL1A (oxysterol binding protein like 1A)
- ACTR1A (actin related protein 1A)
- HLA-DQA2 (major histocompatibility complex, class II, DQ alpha 2)
- DYNC1LI2 (dynein cytoplasmic 1 light intermediate chain 2)
- CTSL (cathepsin L)
- TUBA1C (tubulin alpha 1c)
- TUBA1B (tubulin alpha 1b)
- CAPZA1 (capping actin protein of muscle Z-line subunit alpha 1)
- CTSC (cathepsin C)
- TUBB2A (tubulin beta 2A class IIa)
- TUBA8 (tubulin alpha 8)
- KIF3C (kinesin family member 3C)
- DCTN3 (dynactin subunit 3)
- KIF26A (kinesin family member 26A)
- KIF2A (kinesin family member 2A)
- KIF3B (kinesin family member 3B)
- DYNC1I2 (dynein cytoplasmic 1 intermediate chain 2)

Exact source: R-HSA-9979719
